Organism: Rattus norvegicus
Source: miEAA, GO Annotations indirect mature

microRNAs (12):
rno-miR-1-3p, rno-miR-106b-5p, rno-miR-15b-5p, rno-miR-16-5p, rno-miR-181a-5p, rno-miR-221-3p, rno-miR-222-3p, rno-miR-30a-5p, rno-miR-30b-5p, rno-miR-30c-5p, rno-miR-34a-5p, rno-miR-93-5p

microRNA set: negative regulation of mitotic cell cycle (GO:0045930)
